RNA-binding protein and cell line: SLTM K562
Species: Homo sapiens
Database: ENCODE eCLIP, as collected in the RBP Gene Set Collection v1.0
Content: genes whose RNA carries reproducible eCLIP peaks of the protein in the named cell line

Bound RNAs (715):
A1BG-AS1, ABHD17A, ABL1, ABO, ACACA, ACADM, ACAP3, ACSF3, ACTB, ADAMTS14, ADARB1, ADGRE5, ADGRL1-AS1, ADORA2B, ADPRS, ADSS1, AFAP1-AS1, AGAP1, AGAP3, AGPAT3, AGPAT4, AHDC1, AHNAK, AKT1, ALDH1A2,
AMD1, ANK1, ANKMY1, ANKRD11, ANKRD23, ANO10, ANP32A, ANXA2R-OT1, AP2A2, AP3D1, AP5B1, APBA2, ARF1, ARFRP1, ARHGEF2, ARID1A, ARID3A, ARL6IP4, ARPC4-TTLL3, ARRB1, ARRDC1, ARVCF, ASMTL, ASXL1, ATP11A,
ATP9B, AXIN1, B3GALT1-AS1, BAIAP2-DT, BCAN-AS1, BCAN-AS2, BCL2L11, BCOR, BCR, BIN3, BIRC6, BOD1L1, BOP1, BRD4, BRF1, BRI3, BRI3BP, BSG, BTBD2, C10orf71, C19orf25, C1orf159, C22orf39, CALCRL-AS1, CAMSAP1,
CAPN15, CAPZB, CATSPER2, CBFA2T3, CBX5, CCDC136, CCDC144NL-AS1, CCDC200, CCDC26, CCDC57, CCDC92, CCM2, CD46, CD58, CDC27, CDC45, CDCA4P4, CDK11A, CDK11B, CDR2, CDYL, CEACAM19, CENPO, CERS2, CFLAR,
CHCHD6, CHD4, CHID1, CHLSN, CHMP4BP1, CHPF2, CHTF8, CIC, CLCN7, CLOCK, CLTCL1, CMIP, CNNM3-DT, CNOT12, COA1, COL18A1, COMT, CORO1C, CORO7-PAM16, COX19, CPED1, CPNE7, CROCCP3, CSNK1D, CSNK1G2,
CTBP1, CTBP2, CTDP1, CTDSP1, CTTN, CUX1, CYBA, CYTH2, DAGLB, DAP, DAZAP1, DDX39A, DDX50P1, DENND1A, DERPC, DHRSX, DNAAF5, DNAJC5, DNAJC6, DNM2, DOT1L, DPP9, DRD4, DSCR4, DUSP8P5,
DUXAP9, DVL1, DYNC1H1, DYNC2I1, E2F3, EEF1D, EFHC1, EGFL7, EHMT1, EID3, EIF4A1, EIPR1, ELF2, EME2, ENPP3, EP400, EPB41, EPIC1, EPPK1, ERICH1, ERP44, ERV3-1, ESCO1, ESRRA, ESS2,
ESYT2, ETFA, EXD3, FAAP20, FADS1, FAF1, FAM117A, FAM178B, FAM182B, FAM229A, FAM230C, FAM86DP, FAR2P4, FASN, FBRSL1, FBXL13, FBXO34, FBXW4P1, FCGR2C, FGFR3, FIRRE, FLJ36000, FOXD2-AS1, FOXK1, FOXK2,
FOXRED1, FSCN1, FXN, G3BP1P1, GABPB1, GABPB1-IT1, GAK, GALNS, GARS1-DT, GAS6-AS1, GATA2, GATA2-AS1, GATD1-DT, GDA, GIPR, GLB1, GLI4, GLUD1P3, GLUL, GMDS-DT, GMEB2, GMPR, GNA11, GNA12, GNAS,
GNB1, GNB1L, GNB2, GNPTG, GP6-AS1, GPATCH8, GPI, GPSM1, GPX4, GRAMD4, GRTP1, GSE1, GUSBP11, GYPC, HBE1, HBG2, HDAC4, HEPH, HEXD, HEXIM1, HIBCH, HIC2, HIP1, HIRA, HIVEP1,
HK1, HLCS, HNRNPF, HNRNPL, HNRNPU, HNRNPUL1, HOXB3, HOXB6, HOXB7, HOXB9, HPS4, HSF1, HSPA7, ICE1, IER2, IFT140, IGF2BP3, IGFL2-AS1, INAFM1, INCENP, ING5, INPP4A, INPP5A, IQSEC1, ISYNA1,
ITGA5, JAG2, JAK2, JARID2, JPT2, JRK, KAZN, KBTBD2, KCNAB2, KCNH2, KCNJ15, KCNJ6, KCNQ1OT1, KDELR2, KDM4B, KIAA1958, KIF2A, KLF16, KLHDC4, KLHL21, KLHL22, KRT18P31, KRT18P5, KRT8P39, LARP1,
LARP4B, LDLR, LETM1, LINC00205, LINC00235, LINC00534, LINC00662, LINC00963, LINC01029, LINC01088, LINC01128, LINC01194, LINC01203, LINC01237, LINC01389, LINC01597, LINC01606, LINC01667, LINC02506, LINC02864, LINC03006, LINC03009, LMNB2, LMTK3, LONP1,
LONP2, LPCAT1, LRRC37A3, LRRC37B, LRRC41, LRRC61, LRRFIP1, LRSAM1, LZTS2, MACF1, MACROD1, MAD1L1, MAEA, MAFG, MAFK, MAN1B1, MAP1B, MAP4, MAPK8IP3, MBD1, MBNL1, MCM3AP-AS1, MDC1, MED16, MED26,
MEGF6, MFSD2B, MGAT3, MGC4859, MICALL2, MICOS10, MICOS10-NBL1, MIER2, MIR17HG, MIR210, MIR210HG, MIR3667HG, MIR4435-2HG, MIR4655, MIR497HG, MIR600HG, MIR671, MIR941-1, MIRLET7BHG, MKI67, MKNK2, MLLT1, MMP17, MNX1, MOB2,
MORN1, MPRIP, MSH2, MSI2, MTA1, MTCL1, MTCL2, MUC20-OT1, MVK, MYC, MYH9, MYO18A, MYO18B, MZF1, NAB1, NACC2, NADK, NALF1, NAP1L4P1, NBL1, NCAPD3, NCOR2, NDE1, NDEL1, NDUFA10,
NDUFA13, NDUFS6, NECAB3, NEK6, NFATC1, NFE2L2, NFE4, NFIC, NFIX, NGLY1, NIPBL, NISCH, NLRP1, NME4, NOL4L, NOXA1, NPHP4, NSD2, NUCKS1, NUMA1, NUP107, NUP210, NUTM2A-AS1, NUTM2B-AS1, OAZ1,
OGFR, OPRL1, OR51B5, OXNAD1, P2RX1, PAM16, PAQR8, PAX8-AS1, PCGF3, PCGF3-AS1, PCMTD2, PCNT, PCSK6, PCSK9, PDAP1, PDCD6, PDCD6-AHRR, PDCD6P1, PDE4DIP, PDE4DIPP2, PDPR2P, PDXK, PEG13, PFKFB3, PFKL,
PFKP, PGGHG, PHRF1, PHYKPL, PIEZO1, PIGG, PIGZ, PIP4K2B, PIP5K1C, PITPNA, PITX1-AS1, PKD1P6, PKD1P6-NPIPP1, PKN3, PKNOX1, PLD5P1, PLEC, PLEKHA5, PLEKHB2, PLXNA1, PMM2, PMS2P3, POFUT2, POLE, POLR2J4,
POLR3H, POTEKP, PPARGC1B, PPM1G, PPP1R12C, PPP1R14BP3, PPP1R26, PPP1R26-AS1, PPP1R9B, PPP2R2D, PPP2R5C, PRELID2, PRH1, PRKAR1B, PRKCA, PRKCB, PRKCZ, PRKRIP1, PRR12, PRR4, PRR5, PRR5-ARHGAP8, PRRC2A, PRRC2B, PRRT3-AS1,
PSMG4, PTBP1, PTDSS2, PTMA, PTOV1-AS1, PTP4A3, PURA, PUS1, PVR, PVT1, QPRT, QSOX2, QTGAL, RAB11FIP1, RAB31, RAB40C, RABL6, RAD51B, RAI1, RALGDS, RANBP1, RANBP2, RAP1B, RASA3, RASA3-IT1,
RBM12B, RBM14, RBM14-RBM4, RBM33, RELT, RER1, RFX2, RN7SL812P, RNASET2, RNF213, RNF216, ROR2, RPL18AP9, RPL21P118, RPL31, RPS12P26, RPTOR, RREB1, RRM2, RRN3P3, RRP1, RSRP1, RTEL1, RTEL1-TNFRSF6B, RTL10,
RUNX1, RXRA, SACK1H, SAFB2, SBNO2, SCARNA2, SCHLAP1, SDF4, SDHAP3, SELENOF, SEMA4B, SEMA4C, SENP3-EIF4A1, SENP5, SEPTIN9, SFSWAP, SGMS1, SGTA, SH3GL1P1, SH3PXD2A, SHC2, SINHCAF, SKI, SLC19A1, SLC22A23,
SLC25A28, SLC25A42, SLC27A5, SLC30A6, SLC35E2B, SLC38A10, SLC6A8, SLC75A1, SLC7A5, SLC9D1, SLCO4A1, SLX9, SMARCA4, SMOC2, SMYD3, SND1, SNHG29, SON, SPATA33, SPATC1L, SPEN, SPG7, SPN, SPPL2B, SRRM2,
SS18L1, SSBP2, SSBP3, SSBP4, STAT5B, STK11, STK25, STRBP, STXBP2, STXBP5, SVIL-AS1, TACC3, TAF4, TANGO2, TAS2R14, TBC1D22A, TBC1D5, TBCD, TBL1X, TBX1, TCF20, TCF3, TCF3P1, TENT4A, TEX22,
TFDP1, TFPT, TGIF1, THUMPD3-AS1, TIMM13, TIMM23B, TIMM23B-AGAP6, TLE3, TM7SF2, TMC6, TMEM120B, TMEM255B, TMEM44, TMEM74B, TMPPE, TNK2, TNPO2, TNRC18, TOLLIP, TOP2B, TOR4A, TPGS1, TPM4, TPT1-AS1, TRAF7,
TRAPPC12, TRAPPC9, TRIM11, TRIM56, TRPM4, TSNARE1, TSPAN4, TTC17, TTLL3, TUFMP1, TXNRD1, TXNRD2, TYRO3P, UBA6-DT, UBC, UBE2G2, UBE2I, ULK1, UNKL, USP48, VAMP3, VIM-AS1, VKORC1L1, VPS37B, WASL,
WDR1, WDR59, WDR6, XNDC1N, XNDC1N-ZNF705EP-ALG1L9P, XRCC3, YJEFN3, ZBED1, ZBED10P, ZBED4, ZBTB1, ZBTB7A, ZBTB7B, ZC3H18, ZC3H3, ZFC3H1, ZFHX3-AS1, ZFP41, ZFP91, ZFP91-CNTF, ZFPM1, ZFYVE28, ZKSCAN1, ZKSCAN2-DT, ZNF101P2,
ZNF117, ZNF276, ZNF37A, ZNF544, ZNF586, ZNF598, ZNF611, ZNF638, ZNF646, ZNF767P, ZNF775, ZNF780B, ZNF787, ZRANB3, ZSWIM8
